Organism: Homo sapiens
Source: DISEASES (Jensen lab), experiments channel; confidence from 1 to 5

Genes annotated directly: confidence 2, TIGA (17):
NPHS1, LIN37, HSPB6, PROSER3, HCST, KIRREL2, PRODH2, TYROBP, HLA-DQA1, ARHGAP33, HLA-DRB1, HLA-DQA2, LRFN3, NFKBID, HLA-DQB2, HLA-DRB5, APLP1

Genes annotated directly: confidence 1, TIGA (12):
- BTNL2 (butyrophilin like 2)
- CALHM4 (calcium homeostasis modulator family member 4)
- CALHM5 (calcium homeostasis modulator family member 5)
- CALHM6 (calcium homeostasis modulator family member 6)
- DSE (dermatan sulfate epimerase)
- HLA-DRA (major histocompatibility complex, class II, DR alpha)
- PARM1 (prostate androgen-regulated mucin-like protein 1)
- TEX48 (testis expressed 48)
- TNFSF15 (TNF superfamily member 15)
- TNFSF8 (TNF superfamily member 8)
- TRAPPC3L (trafficking protein particle complex subunit 3L)
- TSBP1 (testis expressed basic protein 1)

Term: nephrotic syndrome
A nephrosis characterized by marked increase in glomerular protein permeability resulting in marked elevation of urine protein levels, hypoalbuminemia, hyperlipidemia, and hypercoagulability.
Identifier: DOID:1184
Synonyms: Nephrotic Syndromes
Parent terms: is a syndrome; is a nephrosis
